# Ganglioside GT1c (d18:0/22:1(13Z))

Organism: Homo sapiens
Source: Harmonizome dataset HMDB Metabolites of Enzymes
Set type: metabolite
Association: protein-metabolite associations by manual literature curation
Measurement: association by literature curation

Genes (39):
- PIGK (phosphatidylinositol glycan anchor biosynthesis class K)
- PIGQ (phosphatidylinositol glycan anchor biosynthesis class Q)
- NPC2 (NPC intracellular cholesterol transporter 2)
- PIGA (phosphatidylinositol glycan anchor biosynthesis class A)
- PIGH (phosphatidylinositol glycan anchor biosynthesis class H)
- PIGF (phosphatidylinositol glycan anchor biosynthesis class F)
- PIGX (phosphatidylinositol glycan anchor biosynthesis class X)
- PLEKHA8 (pleckstrin homology domain containing A8)
- PIGU (phosphatidylinositol glycan anchor biosynthesis class U)
- PIGV (phosphatidylinositol glycan anchor biosynthesis class V)
- CD1C (CD1c molecule)
- GBGT1 (globoside alpha-1,3-N-acetylgalactosaminyltransferase 1 (FORS blood group))
- PIGN (phosphatidylinositol glycan anchor biosynthesis class N)
- CD1A (CD1a molecule)
- CD1B (CD1b molecule)
- LBP (lipopolysaccharide binding protein)
- PIGG (phosphatidylinositol glycan anchor biosynthesis class G (EMM blood group))
- B3GALT5 (beta-1,3-galactosyltransferase 5)
- GPAA1 (glycosylphosphatidylinositol anchor attachment 1)
- PIGP (phosphatidylinositol glycan anchor biosynthesis class P)
- B3GNT5 (UDP-GlcNAc:betaGal beta-1,3-N-acetylglucosaminyltransferase 5)
- PIGY (phosphatidylinositol glycan anchor biosynthesis class Y)
- CD1D (CD1d molecule)
- GLTPD2 (glycolipid transfer protein domain containing 2)
- PIGW (phosphatidylinositol glycan anchor biosynthesis class W)
- PIGM (phosphatidylinositol glycan anchor biosynthesis class M)
- PIGS (phosphatidylinositol glycan anchor biosynthesis class S)
- PIGB (phosphatidylinositol glycan anchor biosynthesis class B)
- PIGZ (phosphatidylinositol glycan anchor biosynthesis class Z (Gwada blood group))
- PIGO (phosphatidylinositol glycan anchor biosynthesis class O)
- CD1E (CD1e molecule)
- PIGT (phosphatidylinositol glycan anchor biosynthesis class T)
- PLEKHA8P1 (pleckstrin homology domain containing A8 pseudogene 1)
- PIGC (phosphatidylinositol glycan anchor biosynthesis class C)
- PIGL (phosphatidylinositol glycan anchor biosynthesis class L)
- GLTP (glycolipid transfer protein)
- CPTP (ceramide-1-phosphate transfer protein)
- GM2A (ganglioside GM2 activator)
- GBA2 (glucosylceramidase beta 2)

Link: http://www.hmdb.ca/metabolites/HMDB12000
